Set: ttm-1
Organism: Caenorhabditis elegans
Source: WormEnrichr library PPI Hubs BioGRID 2018
Set type: interaction partners of the named gene

Genes (9):
- bli-4 (Endoprotease bli-4)
- K08E7.5 (Mucin-5AC;Prion-like-(Q/N-rich)-domain-bearing protein)
- lrp-2 (EGF-like domain-containing protein)
- mua-3 (Transmembrane cell adhesion receptor mua-3)
- mup-4 (Transmembrane matrix receptor MUP-4)
- pat-3 (Integrin beta pat-3)
- pdr-1 (E3 ubiquitin-protein ligase parkin;RBR-type E3 ubiquitin transferase;Ubiquitin-like domain-containing protein)
- plpp-1.3 (Phosphatidic acid phosphatase type 2/haloperoxidase domain-containing protein)
- ttm-1 (Zinc transporter ttm-1)
